Organism: Danio rerio
Source: ZFIN single-gene phenotypes, by affected structure or process
Aspect: zebrafish anatomy

Genes whose perturbation gives this phenotype (1):
- tcf7l1a (transcription factor 7 like 1a): (distended) tcf7l1a<m881/m881> ZDB-PUB-020513-7

Phenotype: trigeminal neural crest
Cranial neural crest which gives rise to the trigeminal ganglion.
Identifier: ZFA:0000080
Parent terms: is a cranial neural crest
